PIP2(18:0/20:4(8Z,11Z,14Z,17Z))
Homo sapiens, Harmonizome dataset HMDB Metabolites of Enzymes

Link: http://www.hmdb.ca/metabolites/HMDB10071
Set type: metabolite
Association: protein-metabolite associations by manual literature curation
Measurement: association by literature curation

Genes (80):
ACAP1, ASAP1, ATP10A, ATP10B, ATP10D, ATP11A, ATP11B, ATP11C, ATP8A1, ATP8A2, ATP8B1, ATP8B2, ATP8B3, ATP8B4, ATP9A, CAVIN2, INPP5D, INPPL1, PIGA, PIGB, PIGC, PIGF, PIGG, PIGH, PIGL,
PIGM, PIGN, PIGO, PIGQ, PIGS, PIGT, PIGU, PIGV, PIGW, PIGX, PIGY, PIGZ, PIK3C3, PIK3CA, PIK3CB, PIK3CD, PIK3CG, PIP4P1, PIP4P2, PISD, PITPNA, PITPNB, PITPNC1, PITPNM1, PITPNM2,
PITPNM3, PLA1A, PLCB1, PLCB2, PLCB3, PLCB4, PLCD1, PLCD3, PLCD4, PLCE1, PLCG1, PLCG2, PLCH1, PLCH2, PLCXD1, PLCXD2, PLCXD3, PLCZ1, PLEKHA8, PLSCR1, PLSCR2, PLSCR3, PLSCR4, PLSCR5, PLTP,
PREX1, PTDSS1, PTDSS2, PTEN, TPTE2
